Organism: Homo sapiens
Source: Harmonizome dataset HMDB Metabolites of Enzymes
Set type: metabolite
Association: protein-metabolite associations by manual literature curation
Measurement: association by literature curation

Genes (34):
- MTTP (microsomal triglyceride transfer protein)
- CPT1B (carnitine palmitoyltransferase 1B)
- PNLIPRP2 (pancreatic lipase related protein 2 (gene/pseudogene))
- CPT2 (carnitine palmitoyltransferase 2)
- MOGAT3 (monoacylglycerol O-acyltransferase 3)
- LIPC (lipase C, hepatic type)
- PNLIPRP1 (pancreatic lipase related protein 1)
- CETP (cholesteryl ester transfer protein)
- CES1 (carboxylesterase 1)
- PNPLA4 (patatin like domain 4, phospholipase and triacylglycerol lipase)
- APOC3 (apolipoprotein C3)
- CPT1A (carnitine palmitoyltransferase 1A)
- PNPLA3 (patatin like domain 3, 1-acylglycerol-3-phosphate O-acyltransferase)
- LIPF (lipase F, gastric type)
- APOE (apolipoprotein E)
- PNLIP (pancreatic lipase)
- APOA4 (apolipoprotein A4)
- MOGAT2 (monoacylglycerol O-acyltransferase 2)
- DGAT2 (diacylglycerol O-acyltransferase 2)
- LIPG (lipase G, endothelial type)
- MOGAT1 (monoacylglycerol O-acyltransferase 1)
- P4HB (prolyl 4-hydroxylase subunit beta)
- SLC27A1 (solute carrier family 27 member 1)
- LIPA (lipase A, lysosomal acid type)
- MGLL (monoglyceride lipase)
- CD36 (CD36 molecule (CD36 blood group))
- APOA5 (apolipoprotein A5)
- PLB1 (phospholipase B1)
- LPL (lipoprotein lipase)
- CEL (carboxyl ester lipase)
- LIPE (lipase E, hormone sensitive type)
- APOA1 (apolipoprotein A1)
- DGAT1 (diacylglycerol O-acyltransferase 1)
- APOB (apolipoprotein B)

Gene list: TG(20:2n6/18:2(9Z,12Z)/20:5(5Z,8Z,11Z,14Z,17Z))
Link: http://www.hmdb.ca/metabolites/HMDB53468
